GO term: L-homocysteine biosynthetic process
Species: Dictyostelium discoideum
Database: Gene Ontology annotations
Description: The chemical reactions and pathways resulting in the formation of L-homocysteine.
Identifier: GO:0071269
Synonyms: L-homocysteine anabolism; L-homocysteine biosynthesis; L-homocysteine formation; L-homocysteine synthesis
Parent terms: is a sulfur amino acid biosynthetic process; is a serine family amino acid biosynthetic process; is a homocysteine metabolic process; is a non-proteinogenic amino acid biosynthetic process
Aspect: biological process
Evidence codes: IBA biological aspect of ancestor

Genes annotated directly (1):
- DDB_G0282867 (hypothetical protein): involved in, IBA
